Disease: acrodermatitis enteropathica
Species: Xenopus tropicalis
Database: Alliance of Genome Resources disease annotations
Description: A metal metabolism disorder characterized by dermatitis around bodily openings and the tips of fingers and toes, alopecia and diarrhea and has material basis in mutation in the SLC39A4 gene that encodes a zinc uptake protein and results in zinc deficiency.
Identifier: DOID:0050605
Synonyms: Acrodermatitis enteropathica zinc deficiency type; AEZ
Parent terms: is a acrodermatitis; is a metal metabolism disorder; is a Zinc Deficiency
Evidence codes: IEA electronic annotation

Associated genes (1):
- slc39a4 (solute carrier family 39 (zinc transporter), member 4): implicated via orthology, IEA based on SLC39A4 (Hsa), Slc39a4 (Mmu)
